GO term: transsulfuration
Species: Aspergillus nidulans FGSC A4
Database: Gene Ontology annotations
Description: The interconversion of homocysteine and cysteine via cystathionine. In contrast with enteric bacteria and mammals, Saccharomyces cerevisiae has two transsulfuration pathways employing two separate sets of enzymes.
Identifier: GO:0019346
Synonyms: transsulphuration
Parent terms: is a homocysteine metabolic process; is a proteinogenic amino acid metabolic process
Aspect: biological process
Evidence codes: IEA electronic annotation

Genes annotated directly (1):
- ANIA_05820 (cystathionine beta-synthase CYS4): involved in, IEA
